Guide to Pharmacology Chemical Ligands of Receptors
Organism: Homo sapiens
Source: Harmonizome
Chemical ligand-receptor interactions curated by experts

NR1H2, NR1H3, NR1H4 (22R-hydroxycholesterol)
GALR1, GALR2 (galanin (10-29) (rat/mouse))
HTR6 (SB 271046)
SSTR4 (H-c[Cys-Phe-LAgl(NβMe benzoyl)-Trp-Lys-Thr-Phe-Cys]-OH)
PTGER3 (L-798 106)
GRIK1, GRIK2, GRIK3, GRIK4, GRIK5 ([3H]kainate)
MC1R, MC3R, MC4R, MC5R ([125I]NDP-MSH)
AGTR1 ([Sar1 Cha4]Ang-II)
HTR1A, HTR1B, HTR1D (L-772 405)
CCKAR (A-71623)
NMBR ([125I]BH-NMB)
HDAC1 (valproic acid; A branched-chain saturated fatty acid that comprises of a propyl substituent on a pentanoic acid stem. (Chemical Entities of Biological Interest Ontology, CHEBI_39867))
ADRA2A, ADRA2B, ADRA2C ([3H]RX821002)
BRS3, GRPR, NMBR (D-Nal-Cys-Tyr-D-Trp-Lys-Val-Cys-Nal-NH2)
SLC38A3 ([14C]glutamine)
OPRK1 ([3H]U69593)
HTR2A, HTR2B, HTR2C (EGIS-7625)
SLC15A1, SLC15A2 ([11C]GlySar)
PTGFR (bimatoprost (free acid form))
KISS1R ([dY]1KP-10)
MC3R, MC4R, MC5R (PG-901)
NPR2 ([125I]CNP (human))
NPY1R, NPY2R, NPY4R, NPY5R ([Leu31 Pro34]PYY (human))
FDFT1 (3-[4-(1 3-benzothiazol-2-yl)phenyl]-octahydropyrido[2 1-c]morpholin-3-ol)
MAS1 ([D-Ala7]-angiotensin(1-7))
DPP8 (4-[4-[bis(4-fluorophenyl)methyl]piperazin-1-yl]-1-(1 3-dihydroisoindol-2-yl)butane-1 4-dione)
ACAT1 (compound 26c [PMID: 16242323])
BDKRB1 ([3H]Lys-[Leu8][des-Arg9]BK)
CNR1, CNR2 ([3H]HU-243)
CACNA1A, CACNA1B (ω-conotoxin MVIIC)
